Transcription factor: TCF21 (transcription factor 21)
Species: Homo sapiens
Database: TransmiR v3, ChIP-seq

Level 1: binding at a predicted promoter (241):
hsa-mir-4748, hsa-mir-6859-2, hsa-mir-1305, hsa-mir-6826, hsa-mir-9851, hsa-mir-1245b, hsa-mir-638, hsa-mir-4640, hsa-mir-6814, hsa-mir-3117, hsa-mir-6132, hsa-mir-4266, hsa-mir-7855, hsa-mir-6724-1, hsa-mir-4289, hsa-mir-26b, hsa-mir-425, hsa-mir-342, hsa-mir-1293, hsa-mir-146a, hsa-mir-3606, hsa-mir-5684, hsa-mir-12136, hsa-mir-548ax, hsa-mir-1258,
hsa-mir-24-2, hsa-mir-4423, hsa-mir-4301, hsa-mir-5004, hsa-mir-1184-3, hsa-mir-3648-2, hsa-mir-603, hsa-mir-6889, hsa-mir-6077, hsa-mir-33b, hsa-mir-466, hsa-mir-3125, hsa-mir-3648-1, hsa-mir-4736, hsa-mir-154, hsa-mir-10523, hsa-mir-7973-2, hsa-mir-7706, hsa-mir-1255b-2, hsa-mir-6791, hsa-mir-3140, hsa-mir-6868, hsa-mir-4744, hsa-mir-6124, hsa-mir-3180-3,
hsa-mir-1179, hsa-mir-4999, hsa-mir-4464, hsa-mir-3180-2, hsa-mir-7-3, hsa-mir-7973-1, hsa-mir-7850, hsa-mir-6513, hsa-mir-3689b, hsa-mir-6770-2, hsa-mir-3919, hsa-mir-23a, hsa-mir-1245a, hsa-mir-3133, hsa-mir-4642, hsa-mir-548h-5, hsa-mir-3605, hsa-mir-922, hsa-mir-15a, hsa-mir-3610, hsa-mir-27a, hsa-mir-3179-2, hsa-mir-377, hsa-mir-641, hsa-mir-486-1,
hsa-mir-3129, hsa-mir-1296, hsa-mir-4767, hsa-mir-636, hsa-mir-8062, hsa-mir-1231, hsa-mir-3142, hsa-mir-3065, hsa-mir-3666, hsa-mir-4669, hsa-mir-762, hsa-mir-3689e, hsa-mir-648, hsa-mir-1184-2, hsa-mir-551b, hsa-mir-6880, hsa-mir-4793, hsa-mir-4711, hsa-mir-6793, hsa-mir-4452, hsa-mir-181c, hsa-mir-4536-2, hsa-mir-3925, hsa-mir-551a, hsa-mir-711,
hsa-mir-629, hsa-mir-9986, hsa-mir-548f-5, hsa-mir-612, hsa-mir-4696, hsa-mir-5787, hsa-mir-10526, hsa-mir-568, hsa-mir-6843, hsa-mir-3689f, hsa-mir-3915, hsa-mir-3196, hsa-mir-6800, hsa-mir-4439, hsa-mir-6861, hsa-mir-7155, hsa-mir-496, hsa-mir-6736, hsa-mir-6068, hsa-mir-135b, hsa-mir-3529, hsa-mir-4737, hsa-mir-6717, hsa-mir-4773-2, hsa-mir-181b-2,
hsa-mir-149, hsa-mir-6506, hsa-mir-5194, hsa-mir-4782, hsa-mir-3178, hsa-mir-12114, hsa-mir-3678, hsa-mir-181a-2, hsa-mir-12127, hsa-mir-4437, hsa-mir-6872, hsa-mir-6758, hsa-mir-6511a-2, hsa-mir-3614, hsa-mir-3188, hsa-mir-4287, hsa-mir-6724-3, hsa-mir-548aq, hsa-mir-548e, hsa-mir-3689d-2, hsa-mir-661, hsa-mir-4506, hsa-mir-4796, hsa-mir-3664, hsa-mir-4710,
hsa-mir-4306, hsa-mir-6859-3, hsa-mir-6779, hsa-mir-3150a, hsa-mir-760, hsa-mir-4435-2, hsa-mir-365b, hsa-mir-3926-2, hsa-mir-10401, hsa-mir-218-1, hsa-mir-1302-5, hsa-mir-582, hsa-mir-3689d-1, hsa-mir-3927, hsa-mir-1273c, hsa-mir-3179-3, hsa-mir-10396a, hsa-mir-4638, hsa-mir-4804, hsa-mir-4803, hsa-mir-4524a, hsa-mir-4279, hsa-mir-6754, hsa-mir-6828, hsa-mir-3179-1,
hsa-mir-211, hsa-mir-3689a, hsa-mir-191, hsa-mir-10396b, hsa-mir-6724-2, hsa-mir-580, hsa-mir-4633, hsa-mir-887, hsa-mir-4672, hsa-mir-6785, hsa-mir-3180-1, hsa-mir-6730, hsa-mir-548ac, hsa-mir-6777, hsa-mir-28, hsa-mir-3679, hsa-mir-3179-4, hsa-mir-944, hsa-mir-4725, hsa-mir-4492, hsa-mir-296, hsa-mir-1184-1, hsa-mir-6859-1, hsa-mir-3198-2, hsa-mir-649,
hsa-mir-181d, hsa-mir-4536-1, hsa-mir-8086, hsa-let-7a-2, hsa-mir-5696, hsa-mir-4479, hsa-mir-4442, hsa-mir-4749, hsa-mir-3934, hsa-mir-3613, hsa-mir-5702, hsa-mir-100, hsa-mir-4322, hsa-mir-125b-1, hsa-mir-4465, hsa-mir-3173, hsa-mir-4435-1, hsa-mir-3689c, hsa-mir-6716, hsa-mir-3193, hsa-mir-335, hsa-mir-4667, hsa-mir-3686, hsa-mir-1284, hsa-mir-151a,
hsa-mir-16-1, hsa-mir-298, hsa-mir-5087, hsa-mir-587, hsa-mir-3907, hsa-mir-5191, hsa-mir-6863, hsa-mir-3160-2, hsa-mir-6772, hsa-mir-6724-4, hsa-mir-548u, hsa-mir-7-2, hsa-mir-6801, hsa-mir-12117, hsa-mir-128-1, hsa-mir-6780b

Level 2: binding at a promoter supported by high-throughput data (86):
- hsa-let-7c
- hsa-mir-1180
- hsa-mir-1236
- hsa-mir-1243
- hsa-mir-1244-1
- hsa-mir-1255a
- hsa-mir-125b-2
- hsa-mir-1289-1
- hsa-mir-1307
- hsa-mir-137
- hsa-mir-148b
- hsa-mir-1908
- hsa-mir-1913
- hsa-mir-199a-1
- hsa-mir-199a-2
- hsa-mir-199b
- hsa-mir-210
- hsa-mir-214
- hsa-mir-22
- hsa-mir-2467
- hsa-mir-2682
- hsa-mir-30b
- hsa-mir-30d
- hsa-mir-3120
- hsa-mir-3128
- hsa-mir-3154
- hsa-mir-3163
- hsa-mir-3922
- hsa-mir-4307
- hsa-mir-4440
- hsa-mir-4441
- hsa-mir-4451
- hsa-mir-4458
- hsa-mir-4459
- hsa-mir-4470
- hsa-mir-4720
- hsa-mir-4745
- hsa-mir-4750
- hsa-mir-4773-1
- hsa-mir-5088
- hsa-mir-548o-2
- hsa-mir-550a-1
- hsa-mir-5588
- hsa-mir-5695
- hsa-mir-5698
- hsa-mir-5706
- hsa-mir-581
- hsa-mir-584
- hsa-mir-590
- hsa-mir-6070
- hsa-mir-6133
- hsa-mir-614
- hsa-mir-628
- hsa-mir-635
- hsa-mir-640
- hsa-mir-6511a-1
- hsa-mir-664a
- hsa-mir-6741
- hsa-mir-6747
- hsa-mir-6749
- hsa-mir-6750
- hsa-mir-6751
- hsa-mir-6759
- hsa-mir-6762
- hsa-mir-6770-1
- hsa-mir-6770-3
- hsa-mir-6797
- hsa-mir-6802
- hsa-mir-6803
- hsa-mir-6804
- hsa-mir-6818
- hsa-mir-6823
- hsa-mir-6824
- hsa-mir-6825
- hsa-mir-6831
- hsa-mir-6837
- hsa-mir-6854
- hsa-mir-6856
- hsa-mir-6869
- hsa-mir-6888
- hsa-mir-7110
- hsa-mir-744
- hsa-mir-7976
- hsa-mir-8066
- hsa-mir-8082
- hsa-mir-99a
